CCDC17 (coiled-coil domain containing 17)
Homo sapiens, ChEA3 tissue library, urinary

Content: genes co-expressed with the factor in samples of this tissue

Co-expressed genes (300):
RP11-224O19.4, OR1J1, RP5-1042K10.12, RP11-343C2.10, CRYZP1, AC002075.3, MASP2, CACNG1, RP11-214K3.5, RP11-571F15.2, AC011742.3, EIF4EP1, NDUFB4P10, H2AZP6, AC019206.1, RP11-456P18.2, AC024937.2, OGFOD1P1, RP11-720N19.1, RP11-667K14.8, AC002400.1, SFR1P1, RP3-425C14.6, RP11-417N10.5, CCR3,
RP11-73E6.2, RP4-738P11.4, PGAM4P1, QRSL1P3, RP11-411G7.2, RP11-627K11.3, CTD-2017C7.3, DDX11L16, NPBWR2, ALG3P1, POLHP1, RP11-82K18.2, RP1-281H8.3, RP11-558F24.2, GLUD1P4, LL22NC03-48A11.14, PGBD4P1, GS1-69O6.1, OR52P2P, RP4-742C19.12, RP11-700E23.3, OR5A1, MTCO3P24, RP11-603B13.1, TRBV6-3,
RP3-522P13.2, IGHV3-29, RPS16P5, HNRNPA1P29, RP11-397E7.1, RP11-697H9.5, PYHIN5P, RP11-390F4.2, TRAV22, RP11-263K4.1, MTCO3P8, RP11-44K6.5, YWHAQP6, OR5AR1, TRAJ36, OR5B12, RP11-413E1.2, RP11-3K24.3, RPS2P24, ADGRE3, AC007790.4, TRAJ20, IGHV3-76, KLKP1, RP5-1174J21.2,
TRGV7, RP11-812I20.2, RP11-155N3.4, MMP8, MTND4LP11, TRBV7-9, SLC4A10, TRAV35, RPL5P31, SDCBPP1, RP11-132E11.4, IL12RB2, YPEL5P2, SLC22A14, CHADL, CXorf65, TRBV6-2, AC128677.3, TRGV10, TRAV20, WFDC13, KRTAP8-1, IGHV6-1, AC079199.2, LLNLR-271C9.1,
OR2G3, RP11-388E23.4, RP11-295P22.4, RP11-116B19.2, TRAJ50, STARP1, CYCSP11, CDCA4P1, U51561.1, AC006116.13, RP11-397P13.6, LGALS12, HMGN1P10, TRAV24, RP11-548N1.1, OR4A8, TIMM9P1, ZNF863P, XXBAC-B476C20.11, RP11-147I3.1, RP11-34E5.4, RP11-56H16.1, RP11-176H8.3, TRGVB, RP11-893G17.4,
RP4-612B18.3, AC003989.3, RP11-71H17.1, RP11-247I13.6, PRSS33, RP11-573M3.3, MARK2P12, SHLD2P2, TRBJ2-7, ARGFXP2, RPL38P1, AC103563.2, TRAJ49, OR52P1, MXD1, IGKV3D-7, RP11-286H14.1, RP11-813P10.1, RP11-392A14.9, TRBVB, RP11-62J1.3, CASKP1, UTS2, ATP8A2P2, TRBV25-1,
RP1-179N16.3, SDS, TRGV5P, RUBCN, RP11-479I16.2, PDSS1P1, RP11-1174L13.2, TREML5P, RPL31P56, RP11-56B16.2, RP11-248C1.4, TRBV29OR9-2, NLRC4, CTD-2010I16.1, RP11-60E8.2, GPR171, RP11-572F4.1, RP11-481K16.2, MARCKSL1P1, GAPT, MRPL53P1, MCEMP1, TPM3P4, ZNF519P4, RP11-212F11.1,
AL365202.1, RP11-163O19.16, HNRNPA3P5, GCNT7, RP1-20N2.7, MTND4P1, LEAP2, MBOAT4, IL18RAP, GAPDHP21, LIPN, TSPAN16, LTB4R, ACTN4P2, RP11-640N20.5, TRDJ3, AL353662.1, SH2D1B, C1GALT1P3, RP11-767L7.1, OR51R1P, RP11-465I4.3, RP11-647O20.1, PSTPIP1, ACOD1,
SUMO2P10, TRBV5-4, RPL7L1P3, KLHL10, TRBV6-1, C9orf153, CTD-2370N5.3, CTD-2302E22.5, RP11-249L21.2, TRAJ18, RP11-83M16.1, DTHD1, TRAJ2, CD96, GPHB5, LTB4R2, BNIP3P40, LYST, OR5BB1P, ODCP, FPR2, DDI1, KLF3P1, CHRM5, DCAF4L2,
GNLY, HSPE1P28, RP1-21O18.3, ATP6V1G1P6, RP11-188C12.2, KIR2DL4, FBXW4P1, GK5, ERN1, RP1-168P16.3, HSPE1P27, SATB1, OR7E100P, CXCR1, CYCSP40, MTND5P14, FBXO36, PLET1, OR51V1, RP11-526D8.11, CCR8, RP11-235P11.1, OSTCP8, MTCO1P11, RP11-466F5.3,
RPS21P1, SLFNL1, VN1R83P, ADORA3, MTF1, RP11-470B22.1, RP11-792A8.3, PDHA1P1, TRBV5-1, RP11-173E2.1, GPR141, BNIP3P13, HNRNPH1P1, EIF4EBP1P1, RP11-467H10.1, TMEM41A, RP11-71C5.2, HNRNPA3P9, DNAJB7, ZNF852, LRRC10B, SINHCAFP1, MYB, TLR9, ZMYM6,
TRAJ11, DPEP3, SLC10A7, ATP5PBP1, IGHVII-28-2, OR5B21, TRAV12-3, ZNF619, TXK, RP11-616K22.1, DDX50P1, EBLN2, ATXN7, RP11-454F8.2, AC013474.4, PLEKHG7, ANKMY1, AC012358.4, RSL24D1P2, TRAV1-2, CYB561D1, LSM3P2, TRBV12-4, MTND6P5, ANKRD60
